Organism: Macaca mulatta
Source: Gene Ontology annotations
Aspect: biological process
Evidence codes: IEA electronic annotation

Genes annotated directly (1):
- GLI3 (GLI family zinc finger 3): involved in, IEA

GO term: thymocyte apoptotic process
Any apoptotic process in a thymocyte, an immature T cell located in the thymus.
Identifier: GO:0070242
Parent terms: is a T cell apoptotic process
